regulation of dendrite extension
Homo sapiens, Harmonizome dataset GO Biological Process Annotations 2023

Link: http://amigo.geneontology.org/amigo/term/GO_1903859
Set type: biological process
Association: gene-biological process associations from curated gene annotations
Measurement: association by literature curation

Genes (19):
CPNE5 CPNE6 CPNE9 ITSN2 NEDD4L OSTN PLAA RASAL1 RIMS1 RIMS2 RNF157 SMURF1 SYT1 SYT14P1 SYT17 SYT2 SYT3 SYT4 UNC13A
